Organism: Homo sapiens
Source: Probes & Drugs

Targets (4):
- ADRA2A (adrenoceptor alpha 2A): biochemical pActivity 5.35
- ADRA2B (adrenoceptor alpha 2B): biochemical pActivity 5.35
- ADRA2C (adrenoceptor alpha 2C): biochemical pActivity 5.35
- PNMT (phenylethanolamine N-methyltransferase): inhibitor; biochemical pActivity 7.6

Compound: LY134046
